Gene list: sulfate transmembrane transport
Species: Homo sapiens
Database: Harmonizome dataset GO Biological Process Annotations 2025
Description: The directed movement of sulfate across a membrane. (Gene Ontology, GO_1902358)
Link: http://amigo.geneontology.org/amigo/term/GO:1902358
Set type: biological process
Association: gene-biological process associations from curated gene annotations
Measurement: association by literature curation

Genes (14):
SLC26A5, RACGAP1, SLC26A1, SLC13A1, SLC13A4, SLC25A10, SLC26A2, SLC26A9, SLC26A11, SLC26A4, SLC26A3, SLC26A6, SLC26A7, SLC26A8
